Organism: Mus musculus
Source: Gene Ontology annotations
Aspect: molecular function
Evidence codes: EXP inferred from experiment; IBA biological aspect of ancestor; IEA electronic annotation; ISO sequence orthology; ISS sequence or structural similarity

Genes annotated directly (1):
- Rpe65 (retinal pigment epithelium 65): enables, EXP PMID:23407971; ISS; IBA; ISO; 1 more

GO term: all-trans-retinyl-ester hydrolase, 11-cis retinol forming activity
Catalysis of the reaction: H2O + all-trans-retinyl ester = 11-cis-retinol + fatty acid.
Identifier: GO:0052885
Parent terms: is a carboxylic ester hydrolase activity
